Organism: Homo sapiens
Source: Harmonizome dataset GeneRIF Biological Term Annotations
Set type: biological term
Association: gene-biological term associations from literature-supported statements describing functions of genes
Measurement: association by literature curation

Genes (54):
- ABCB1 (ATP binding cassette subfamily B member 1)
- ADRB2 (adrenoceptor beta 2)
- ALPL (alkaline phosphatase, biomineralization associated)
- APOBEC3H (apolipoprotein B mRNA editing enzyme catalytic subunit 3H)
- ARHGDIA (Rho GDP dissociation inhibitor alpha)
- ASIC1 (acid sensing ion channel subunit 1)
- CAMK2D (calcium/calmodulin dependent protein kinase II delta)
- CCR5 (C-C motif chemokine receptor 5)
- CD38 (CD38 molecule)
- CNR1 (cannabinoid receptor 1)
- CRP (C-reactive protein)
- CYP1A1 (cytochrome P450 family 1 subfamily A member 1)
- EGFR (epidermal growth factor receptor)
- EPHX1 (epoxide hydrolase 1)
- ESR1 (estrogen receptor 1)
- GNB3 (G protein subunit beta 3)
- GPR68 (G protein-coupled receptor 68)
- GSTM1 (glutathione S-transferase mu 1)
- GSTT1 (glutathione S-transferase theta 1)
- HDAC2 (histone deacetylase 2)
- HLA-DQB1 (major histocompatibility complex, class II, DQ beta 1)
- HMGB1 (high mobility group box 1)
- HSPD1 (heat shock protein family D (Hsp60) member 1)
- HSPE1 (heat shock protein family E (Hsp10) member 1)
- IL10 (interleukin 10)
- IL18 (interleukin 18)
- IL4 (interleukin 4)
- IL4R (interleukin 4 receptor)
- IL6 (interleukin 6)
- KCNK1 (potassium two pore domain channel subfamily K member 1)
- KCNMA1 (potassium calcium-activated channel subfamily M alpha 1)
- KCNN4 (potassium calcium-activated channel subfamily N member 4)
- KIR3DL1 (killer cell immunoglobulin like receptor, three Ig domains and long cytoplasmic tail 1)
- MIR140 (microRNA 140)
- MMP9 (matrix metallopeptidase 9)
- MSH2 (mutS homolog 2)
- MSH6 (mutS homolog 6)
- NAT2 (N-acetyltransferase 2)
- NLRP3 (NLR family pyrin domain containing 3)
- NOS3 (nitric oxide synthase 3)
- NPPA (natriuretic peptide A)
- NPPB (natriuretic peptide B)
- NPPC (natriuretic peptide C)
- PARP1 (poly(ADP-ribose) polymerase 1)
- PRL (prolactin)
- RHOA (ras homolog family member A)
- SLC2A1 (solute carrier family 2 member 1)
- SLC2A3 (solute carrier family 2 member 3)
- SLC7A3 (solute carrier family 7 member 3)
- SST (somatostatin)
- TFRC (transferrin receptor)
- TNF (tumor necrosis factor)
- TTN (titin)
- VEGFA (vascular endothelial growth factor A)

Set: passive
